Structure: epithelium of rest of paramesonephric duct of male
Species: Mus musculus
Database: Alliance of Genome Resources curated wild-type expression
Identifier: EMAPA:29187
Parent terms: is a epithelium of paramesonephric duct of male; part of paramesonephric duct of male, rest of
Aspect: anatomical structure

Genes expressed here (9):
- Ltbp1 (latent transforming growth factor beta binding protein 1): (TS21, RNA in situ)
- Kcnab1 (potassium voltage-gated channel, shaker-related subfamily, beta member 1): (TS21, RNA in situ)
- Wnt7a (WNT family member 7A): (TS21, RNA in situ)
- Cdkn1a (cyclin dependent kinase inhibitor 1A): (TS21, RNA in situ)
- Lhx1 (LIM homeobox protein 1): (TS21, RNA in situ)
- Slc27a2 (solute carrier family 27 (fatty acid transporter), member 2): (TS21, RNA in situ)
- Igfbp2 (insulin-like growth factor binding protein 2): (TS21, RNA in situ)
- Npy (neuropeptide Y): (TS21, RNA in situ)
- Nphp1 (nephronophthisis 1 (juvenile) homolog (human)): (TS21, RNA in situ)
